Set: hydrolase activity, hydrolyzing O-glycosyl compounds (GO:0004553)
Species: Caenorhabditis elegans
Database: WormEnrichr library Coexpression Predicted GO Molecular Function 2018
Set type: genes predicted for the term from their co-expression with genes already linked to it

Genes (105):
- acl-12 (Putative 1-acyl-sn-glycerol-3-phosphate acyltransferase acl-12)
- acox-1.5 (putative acyl-coenzyme A oxidase acox-1.5)
- acox-1.6 (Acyl-coenzyme A oxidase)
- acox-3 (Acyl-coenzyme A oxidase acox-3)
- alh-12 (Aldehyde dehydrogenase domain-containing protein)
- alh-13 (Glutamate 5-kinase)
- alh-3 (10-formyltetrahydrofolate dehydrogenase)
- alh-9 (Putative aldehyde dehydrogenase family 7 member A1 homolog)
- apy-1 (Apyrase apy-1)
- asm-2 (Sphingomyelin phosphodiesterase 2)
- asp-4 (Aspartic protease 4)
- asp-5 (Peptidase A1 domain-containing protein)
- best-14 (Bestrophin homolog 14)
- bre-2 (Beta-1,3-galactosyltransferase bre-2;Hexosyltransferase)
- C14B9.2 (putative protein disulfide-isomerase A4)
- C38H2.2 (Glycoprotein-N-acetylgalactosamine 3-beta-galactosyltransferase 1)
- cdf-2 (Cation efflux protein cytoplasmic domain-containing protein)
- ceeh-1 (Epoxide hydrolase 1)
- ceeh-2 (Epoxide hydrolase 2)
- cest-17 (Carboxylic ester hydrolase)
- cest-2.1 (Carboxylesterase type B domain-containing protein)
- cest-26 (Carboxylic ester hydrolase)
- crn-6 (Cell death-related nuclease 6)
- ctl-2 (Peroxisomal catalase 1)
- ctsa-1.1 (Serine carboxypeptidase ctsa-1.1)
- cyp-33C7 (CYtochrome P450 family)
- cyp-34A9 (CYtochrome P450 family)
- cysl-1 (Cysteine synthase 1)
- daf-8 (Smad protein daf-8)
- dcar-1 (G-protein coupled receptors family 1 profile domain-containing protein)
- dhcr-24 (Delta(24)-sterol reductase;Delta(24)-sterol reductase homolog dhcr-24)
- dhs-3 (Protein dhs-3)
- dhs-4 (Short-chain dehydrogenase/reductase 3)
- dnj-7 (J domain-containing protein)
- egl-44 (TEA domain-containing protein;Transcription enhancer factor-like protein egl-44)
- endu-1 (Endoribonuclease endu-1)
- F11F1.1 (DUF148 domain-containing protein;SXP/RAL-2 family protein Ani s 5-like cation-binding domain-containing protein)
- F35C8.5 (Cholesterol 25-hydroxylase-like protein)
- F40B5.2 (Putative metallophosphoesterase F40B5.2)
- F56F10.1 (Putative serine protease F56F10.1)
- fard-1 (Fatty acyl-CoA reductase)
- fshr-1 (G-protein coupled receptors family 1 profile domain-containing protein)
- fut-8 (Alpha-(1,6)-fucosyltransferase)
- gad-3 (putative aldehyde oxidase gad-3)
- gcp-2.1 (Glutamate carboxypeptidase 2 homolog)
- ges-1 (Gut esterase 1)
- gid-2 (RING-Gid-type domain-containing protein)
- gon-2 (LSDAT_euk domain-containing protein;Transient receptor potential channel)
- gst-42 (putative maleylacetoacetate isomerase)
- hgo-1 (Homogentisate 1,2-dioxygenase)
- hmit-1.3 (Proton myo-inositol cotransporter hmit-1.3)
- hsp-3 (Heat shock 70 kDa protein C)
- inx-15 (Innexin)
- inx-16 (Innexin-16)
- itr-1 (Inositol 1,4,5-trisphosphate receptor itr-1)
- K07E3.4 (formate--tetrahydrofolate ligase)
- klo-1 (Glycoside hydrolase family 1 protein)
- klo-2 (Glycoside hydrolase family 1 protein)
- lgmn-1 (legumain)
- lin-18 (Inactive tyrosine-protein kinase RYK)
- lipl-2 (Lipase)
- lrp-1 (Low-density lipoprotein receptor-related protein)
- maoc-1 (MaoC-like domain-containing protein)
- mrp-1 (ABC-type glutathione-S-conjugate transporter)
- mrp-3 (ABC transmembrane type-1 domain-containing protein)
- mrp-5 (Multidrug resistance-associated protein 5)
- nhr-8 (Nuclear hormone receptor family member nhr-8)
- nhx-4 (Sodium/hydrogen exchanger)
- pbo-4 (Na(+)/H(+) exchanger protein 7)
- pck-2 (Phosphoenolpyruvate carboxykinase)
- pcp-2 (Peptidase S28)
- pezo-1 (Piezo-type mechanosensitive ion channel component 1)
- pgp-3 (Multidrug resistance protein pgp-3)
- prx-12 (Peroxisome assembly protein 12)
- prx-5 (TPR_REGION domain-containing protein)
- prx-6 (Peroxisomal ATPase PEX1)
- R08F11.1 (Glycosyl-hydrolase family 116 catalytic region domain-containing protein;Non-lysosomal glucosylceramidase)
- R09F10.1 (Papain family cysteine protease)
- R11F4.1 (putative glycerol kinase)
- sek-4 (mitogen-activated protein kinase kinase)
- sgk-1 (Serine/threonine-protein kinase sgk-1)
- smf-3 (NRAMP-like transporter smf-3)
- spl-3 (sphinganine-1-phosphate aldolase)
- sulp-8 (STAS domain-containing protein)
- T04B8.5 (Solute carrier family 12 member 9)
- T20B3.1 (Choline/carnitine acyltransferase domain-containing protein)
- tbc-14 (TBC1 domain family member 15)
- tps-1 (Alpha,alpha-trehalose-phosphate synthase)
- tps-2 (Alpha,alpha-trehalose-phosphate synthase;Trehalose-6-phosphate phosphatase C-terminal domain-containing protein)
- uggt-1 (UDP-Glucose Glycoprotein glucosylTransferase)
- ugt-1 (glucuronosyltransferase)
- ugt-20 (glucuronosyltransferase)
- ugt-23 (UDP-glucuronosyltransferase)
- ugt-44 (glucuronosyltransferase)
- ugt-5 (Glucuronosyltransferase;UDP-glucuronosyltransferase)
- ugt-51 (glucuronosyltransferase)
- ugt-58 (Putative UDP-glucuronosyltransferase ugt-58)
- uso-1 (Uso1_p115_head domain-containing protein)
- ver-3 (Tyrosine-protein kinase receptor ver-3)
- vglu-3 (putative vesicular glutamate transporter vglu-3)
- W02B12.1 (Lipase_GDSL domain-containing protein)
- Y32F6B.1 (Solute carrier organic anion transporter family member)
- Y7A5A.1 (Delta(24)-sterol reductase)
- zipt-2.1 (Zinc transporter ZIP3)
- ZK1290.5 (putative oxidoreductase ZK1290.5)
